Gene list: IALM_LUNG
Species: Homo sapiens
Database: Harmonizome dataset CCLE Cell Line Proteomics
Description: Large Cell Lung Carcinoma cell line (Cancer Cell Line Encyclopedia)
Link: https://depmap.org/portal/cell_line/IALM_LUNG
Set type: cell line
Association: gene-cell line associations by differential expression of genes across cell lines
Measurement: protein expression by mass spectrometry

Genes (323):
PACSIN3, TYMP, MIEN1, MROH1, SOWAHC, MTMR9, TFAP4, SESTD1, NUF2, CLSTN3, APOBEC3C, YBEY, TMCC2, PIGN, CAPS, SPIRE1, TFAP2C, GSTZ1, RABGGTB, SUV39H2, KLHDC2, RAD51AP1, MIX23, TMCO1, AP3M1,
ZNF316, RDH13, HFE, TIPRL, RPL37A, HPS3, HAGHL, PPP1CB, DUSP12, TCP1, LRP12, CORO2A, NIFK, ID3, ZNF326, SCRN3, NGRN, SENP6, GPC4, STK35, TCHH, GSR, SUMF1, TAF5L, ZNF503,
LMAN2, MRPL19, PRADC1, GTF3C2, PRDM2, TPRN, CYP4F11, DPF3, NHSL1, ITIH3, GON7, SRRM2, PPP2R5E, ST3GAL1, ARAP3, TMEM94, SELENOS, TRIM32, CPNE1, NDOR1, COMMD7, ATP6AP2, GDI1, LRRC42, CSTF3,
DHRS11, ANXA5, LSP1, HMGXB3, IGF2BP2, DYNLT3, MRPS12, PRPS1, SLBP, FCSK, BLVRB, AK4, PDP2, FAT1, TOX4, MSI1, NAGK, EFNB1, SNX5, GMPS, ATP5IF1, ALOX5, FBXO6, NCALD, ESRP2,
POLR2G, MFN2, GLRX5, NR5A1, NCLN, ORAI1, INSL3, PTPN3, NDUFA2, MUS81, PDE1C, PDHB, TUSC1, TP53RK, PCBP4, HMGXB4, CORO1C, UAP1L1, PHF8, NFXL1, ASXL1, MTIF3, TTYH3, ZNF445, RWDD1,
PPDPF, COG4, MIA2, RYBP, RPS6KA4, USP25, YTHDF3, PRKD1, HSPB1, BOP1, SMC2, TIMELESS, AQP3, WAPL, CCDC86, PTBP3, CCDC43, COTL1, NHS, ITSN2, COPZ1, HNRNPA0, GPRIN1, CHERP, DGCR8,
CABLES1, PRCC, HLA-A, CFAP36, GPC1, CBX4, SEL1L3, FARP2, LIN52, PMPCA, TXN, LGALS8, C1S, NID2, CHD2, USP40, EIF3G, CFL1, TXNDC11, KSR1, GAB1, ATF6, RRP15, COMMD8, AP4M1,
SPAG9, IFITM3, ELP6, TRERF1, MED7, DDX46, UROS, C1orf50, CAMK2B, NUFIP1, OPA3, RPL8, VPS50, U2SURP, PI3, COA7, MITF, STRN, RPL6, FADS1, PTPN11, JPH2, ATP5PD, CRIP2, ARMCX1,
LRPAP1, VCAN, SMC3, MTFMT, DR1, RCC1, TMA16, TENT4A, RAMAC, MAP1LC3B2, TAB3, PDCD6IP, MAGED1, LRCH3, CPSF7, MSH6, MME, MAPK1, AKT1, ELMO3, TCF7L2, NDUFV3, RBM12, ZC3H12C, NEK9,
CEMIP, MOCS2, ANXA9, CEP68, NTPCR, ADD3, CIAO3, GEMIN6, PRPF38B, F5, MFSD11, B3GNT3, DNAJC9, UBXN2B, TP53I3, GABARAPL2, SLC25A32, TRAF4, CYB5B, UBE2I, HADHA, TLR3, KCTD18, CARMIL2, NSUN4,
CLIC5, POP5, CPSF1, EPRS1, PPP3CB, ERBB3, GLMN, RBKS, EPB41L4B, CREG1, PHLDB3, LSR, DNMT3A, LYSMD2, PAFAH1B1, CCZ1, PLD2, TRMT5, ACADVL, MTERF1, NDUFAF2, TASP1, SLC25A16, TPPP3, PROM2,
GUK1, EPHX2, SPAG5, PABPN1, CDC23, RAB1A, SCLT1, ATP11C, AMMECR1, TMED8, CAMK4, CRYBG3, TSC22D2, BORCS8, PRDX6, MTRF1, GLA, MAGEB2, DGAT1, GALE, SORBS1, ARLN, USP10, EIF2AK2, ATG14,
COX15, PSMD4, ZDHHC13, ACOX3, WNK2, PPRC1, SEMA4D, SP140, SAV1, TCEA2, TUBB2B, RMI1, APOB, CHMP4C, DUS3L, SMARCA5, ADGRE5, ZNF770, PACSIN1, PSMC4, ADD1, PAK4, FBXO42
